nuclear type mitochondrial complex I deficiency 13
Homo sapiens, Alliance of Genome Resources disease annotations

A nuclear type mitochondrial complex I deficiency that has material basis in homozygous or compound heterozygous mutation in the NDUFA2 gene on chromosome 5q31.3.

Identifier: DOID:0112076
Synonyms: MC1DN13; NDUFA2-related condition
Parent terms: is a autosomal recessive disease; is a nuclear type mitochondrial complex I deficiency
Evidence codes: IAGP association of genotype and phenotype

Associated genes (1):
- NDUFA2 (NADH:ubiquinone oxidoreductase subunit A2): implicated, IAGP
